Organism: Drosophila melanogaster
Source: Alliance of Genome Resources disease annotations
Evidence codes: IEA electronic annotation

Associated genes (1):
- Egfr (Epidermal growth factor receptor): implicated via orthology, IEA based on ERBB3 (Hsa)

Disease: neuronal intestinal dysplasia type A
An intestinal pseudo-obstruction that is characterized by congenital hypoplasia or aplasia of the sympathetic innervation of the intestine.
Identifier: DOID:0080679
Synonyms: NID A
Parent terms: is a intestinal pseudo-obstruction; is a Familial Visceral Neuropathy
